# osteoclast fusion

Organism: Rattus norvegicus
Source: Gene Ontology annotations
Aspect: biological process
Evidence codes: IBA biological aspect of ancestor; ISO sequence orthology; ISS sequence or structural similarity

The plasma membrane fusion process that results in fusion of mononuclear osteoclasts to form a multinuclear osteoclast.

Genes annotated directly (6):
- Cd109 (CD109 molecule): acts upstream of or within, ISO
- Cd81 (Cd81 molecule): involved in, ISS; ISO
- Dcstamp (dendrocyte expressed seven transmembrane protein): acts upstream of or within, ISO | involved in, ISO
- Sbno2 (strawberry notch homolog 2): acts upstream of or within, ISO
- Sh3pxd2a (SH3 and PX domains 2A): involved in, ISO
- Tcta (T-cell leukemia translocation altered): involved in, IBA

Identifier: GO:0072675
Parent terms: is a syncytium formation by cell-cell fusion; part of multinuclear osteoclast differentiation
